Disease: spondyloepimetaphyseal dysplasia, Li-Shao-Li type
Species: Drosophila melanogaster
Database: Alliance of Genome Resources disease annotations
Description: A spondyloepimetaphyseal dysplasia that is characterized by childhood-onset defective skeletal development, including disproportionate short stature with relatively short lower limbs, limited joint flexion, premature osteoarthritis-like changes in weight-bearing joints, and low bone mass and that has material basis in heterozygous mutation in the CCN2 gene on chromosome 6q23.
Identifier: DOID:0051046
Synonyms: SEMDLSL
Parent terms: is a spondyloepimetaphyseal dysplasia
Evidence codes: IEA electronic annotation

Associated genes (1):
- Ccn (Ccn): implicated via orthology, IEA based on CCN2 (Hsa)
